Organism: Sus scrofa
Source: Gene Ontology annotations
Aspect: biological process
Evidence codes: ISS sequence or structural similarity

Genes annotated directly (1):
- PPIA (peptidylprolyl isomerase A): involved in, ISS

GO term: protein peptidyl-prolyl isomerization
The modification of a protein by cis-trans isomerization of a proline residue.
Identifier: GO:0000413
Synonyms: protein proline isomerization
Parent terms: is a peptidyl-proline modification
